LEOPARD syndrome
Homo sapiens, Enrichr library Rare Diseases GeneRIF ARCHS4 Predictions

Set type: genes associated with a disease
Resource: https://www.ncbi.nlm.nih.gov/gene/about-generif

Genes (200):
SEC16A, GCN1, SEPTIN9, KIF1C, NOTCH2, MOGS, CTNND1, PBX2, AKT1, PRRC2B, MAPKAP1, CHD4, SREBF2, SPTAN1, NACC1, DYNC1H1, GNB1, TLN1, ADIPOR2, LRP1, NOMO1, CLIC4, MAP4, KHSRP, PIP5K1A,
EIF4G1, SNX33, ACTR2, SEC61A1, ARHGEF11, SLC4A2, UBE2Z, SZRD1, INTS1, MLEC, FLNB, BLTP2, HIRA, MAPKAPK2, EEF2, NOP9, LAMC1, AFF4, PPP3R1, ZNF664, FLII, PRRC2A, GPR107, UGGT1, NCOR2,
KIRREL1, ZFP91, HUWE1, CNOT12, KPNB1, PKM, NACC2, CIC, ACTN1, UBR4, DDB1, PLXNB2, SLC7A1, LAMP1, UPF1, ARHGAP35, RNF169, PANK3, RALGAPB, U2AF2, PTPA, CENPB, BPNT2, ATP2A2, HDGF,
SP1, HTT, FAM120A, ARCN1, SCAF1, FAM168B, CARM1, TCF20, YWHAG, BCAR1, PLXNA1, AP2B1, HNRNPL, GTF3C1, ARF3, IGF2R, FAM168A, PIEZO1, EIF3B, ARFGEF2, DAG1, STRN, APH1A, CNOT1, SHC1,
LRRC59, NIBAN2, ATXN2L, RAD23B, LASP1, KIF13A, TRIO, SCRIB, TRIP12, PTPN11, PURB, SPTBN1, CMTR1, WDR1, PLCG1, TMEM63B, ITGB1, TRAPPC10, CHPF2, ZDHHC5, CCAR2, RAB11FIP5, ERF, ABL1, SLC39A7,
TEAD1, LAMB2, GANAB, TBC1D9B, ACIN1, RAB35, SUPT6H, APP, HNRNPUL1, CDC50A, UBQLN1, IPO7, LMNB2, SBF1, NDST1, ATRN, ESYT2, CTNNA1, MYO1C, TAOK2, ANKRD52, MFN2, ISY1-RAB43, BAG6, TPM4,
MYOF, ASXL1, MYH9, UBP1, PRPF8, SLC12A4, ATXN7L3, CAPN2, NFE2L1, ACTN4, GBF1, APLP2, SENP3, ATP13A3, SKI, ZC3H7B, MTPN, CANX, INPPL1, SMG5, DLST, MPRIP, YKT6, ATN1, CALR,
CLTC, MINK1, HNRNPUL2, AP3D1, TRAF7, TRRAP, HDLBP, UBE3C, POLR2A, DVL3, XPOT, FUBP3, DNAJC5, KDM5C, FLNA, CAPNS1, PICALM, BCL9L, TIMP2, CDC42BPB, TPD52L2, TM9SF3, MGAT4B, SH3BP5L, ADAM9
